# SMAD protein signal transduction

Organism: Xenopus laevis
Source: Gene Ontology annotations
Aspect: biological process
Evidence codes: IEA electronic annotation; ISS sequence or structural similarity

An intracellular signaling cassette that starts with the activation of a SMAD protein, leading to the formation of a complex with co-SMADs, which translocates to the nucleus and regulates transcription of specific target genes.

Genes annotated directly (2):
- smad2.L (SMAD family member 2 L homeolog): acts upstream of or within, IEA
- rbpms2.S (RNA binding protein with multiple splicing 2 S homeolog): acts upstream of or within, ISS

Identifier: GO:0060395
Parent terms: is a intracellular signaling cassette; part of cell surface receptor protein serine/threonine kinase signaling pathway
